# PIM1 (Pim-1 proto-oncogene, serine/threonine kinase)

Organism: Homo sapiens
Source: KEA3, PhosD.All library
Content: substrates predicted by PhosD

Predicted substrates (562):
VAV2 FOXP1 NCOR2 MARK3 MAPK8 UBE2K MET H2AC20 IL6ST CXCR5 TERF1 GPR22 NR5A1 RHEB NKX2-1 H3-4 ATM GTF2F2 H3C13 PAX6 TAF4B MAP3K6 DAB2IP CDC25B HNRNPAB
HNRNPH1 BLK RPA2 IRS4 NTRK1 HHEX RELB PTPN14 MAP2K6 SF3A1 RBPMS DCUN1D1 JAK2 PAK2 NSD2 CRK RALA NR3C2 HCFC2 POT1 PTK2 ABCB1 PA2G4 NTPCR POU2F2
DBNL INPPL1 RPS11 COPS2 SFPQ ZDHHC17 MTNR1A ELOB SGK1 JAK1 STAP1 AURKC POLR2H PRRX1 SOX2 VCAM1 PLK1 RAB5C SP110 TRIB3 RAB11A STAU2 FOXO1 CHEK2 FOXA1
CUL2 NR0B1 LIMS1 MAPK9 ANKZF1 TARBP2 MATK HNF1B SAMHD1 EIF5A2 MAP3K5 FBXW11 RPS6KA3 TP53BP2 POU2F1 CDK2 IRF9 ASCC3 MACROH2A1 SETD1B CAMK2D ELOA MTA2 HNRNPLL RELA
RNASEL POU5F1 CUL1 STAT5B CUL5 ZYX PPARA ISL1 ELF4 JAK3 STK4 NR3C1 PLCG2 PXN CSNK2A1 SIX3 FARSA SCYL1 APPL2 STK16 TGM2 EZH2 HLCS RUNX1 ABL2
RAC1 STK38 CTTNBP2 GRB7 MYB KDM2B NEK6 FGR MYLK IRF2 PSMD6 AJUBA STAT1 CD79A UBD HSF1 PPIE ARRB2 KIF1A EGFR TARDBP ALK PSMD10 MEOX2 GATA4
AIM2 MAPK1 BIN1 SP100 NFKBIE ASAP1 SH3GLB1 ATR STAT2 NR2C1 PAK6 GSK3B CUL4B RASA3 CAMK4 NCOR1 BARD1 TOLLIP PPARGC1A PSMC3IP RPS6KA1 GTPBP4 EIF3K PARP10 CCDC124
TNIK GRB2 VCP NR4A2 RAPGEF4 RANBP1 CAMK1D RUNX2 ETS1 RAB1B EIF5A LPP CUX1 DNM2 FHL1 SUMO3 MPHOSPH8 FOXH1 APBA2 PSMC6 CENPA EHMT2 EHMT1 USP14 TP53
H2BC13 RAB35 EIF2AK2 IGF2BP3 PABPC1 RBPJ RPS6KA5 GATAD2B ADRB2 HNRNPH2 EIF2S1 PRKRA SMG1 ABCG2 CSNK1G1 H2BC26 MAPK6 SMARCA1 PASK CHD7 MAP2K3 BMX NKRF BSG L3MBTL1
POU3F3 GSK3A GRK3 PSMC2 GTF2F1 SOX10 EIF3A PRKCD SMARCA5 PDE6D EPHA3 PPARD ALX4 PSPC1 RAP1A PSMD12 PRRX2 FN1 VHL MAPK10 MYBL2 RIOK2 TCF7 EP400 KMT2D
REL MAK MTOR ANKRD28 WEE1 HOXC4 EIF1AX STAT3 TAF6 NR1H3 SART3 SRC PLCG1 FOXO3 MAP3K1 PAK1 RAB7A RIOK3 APBB1IP ILF3 IGF1R PIM1 RXRA SHC1 FBXO6
LRRK2 LCK CDK9 ERG HNRNPC GTF2H1 HIPK2 CD4 HMGB1 PTPRO PRKACA HCK PIK3R2 RPS2 IKBKE IL3RA WAS CSNK2A2 RFC1 MTA1 CDK7 ETV5 IRF1 ESR1 SNRNP70
SYK CDK1 NR2C2 LYN DCC RBPMS2 UBB RFC4 PRKN VAV1 GRAP2 DNM1 CUL3 RIT1 TP63 TSSK6 MEOX1 WASL E2F4 FER HCFC1 H4C16 LIG4 CSNK1A1 MAP3K8
RND3 MST1R APPL1 TAF11 WTIP RBM8A MDN1 LCOR NFKBIB NR1H4 FGD1 H2AC4 PGR CDC42 NR4A3 SKP2 STAU1 CHD3 PRKCI FBXW8 NONO ARRB1 SNRNP200 PDLIM2 GPS1
NLK HMGB2 LMO4 RANBP2 CRIP2 MAP2K4 SHANK2 MAPK14 RPA3 AKT1 FLI1 HNRNPM TCF7L2 SPDEF ICAM1 CXCR4 EPHA4 TNS4 HNRNPL MAP3K2 DICER1 HNRNPA2B1 FLNA HNRNPCL1 CTTN
RFC5 DMAP1 CDKN2A H2AX TERF2IP MTPN POLR2G ARHGEF1 PDCD11 MAP2K7 PRKCA AKT2 IGF2BP2 H2BC3 ROCK1 BCL3 NFKB1 RPL23A CDC25A MCM7 E2F1 BTK NMI STAT6 SHC4
CUL4A HNRNPA3 MAP3K3 SF3B6 PSMC4 FES HIPK3 RHOC MAP4K1 PSMC5 METAP2 DGKZ TYK2 SUMO1 RAF1 ASAP2 PTK6 CHUK AURKA PAX3 H3C1 SUMO4 ERN1 RAD51B H1-1
MCM3AP SMARCE1 GATAD2A ISG15 NFKBIA SH3PXD2A NFATC1 NR1H2 VAV3 TBK1 RAB14 KDM2A PRKDC CHEK1 DHX9 DEAF1 DNMT1 RAB6A DVL2 ASH1L GPR183 PRKCZ HNRNPA1 FUS EIF4B
RASA1 NR4A1 ASB2 TAF15 HOXA3 PPARG SUMO2 DUSP8 VDR MATR3 BTRC EFTUD2 ST13 OTUD7A RALYL PDGFRB H1-2 PIK3R1 IRF8 STIP1 TGFB1I1 ABL1 DGKI RAC3 ELF2
POU3F2 SSRP1 RAD23A SMARCAD1 NUCLEOLIN RIPK3 MAPKAPK2 CD2AP NR1I2 HNRNPDL CASP8AP2 LIMD1 RPA1 CHKA UHRF1 HNRNPD GAK NR0B2 TAF9 NEDD8 HNRNPR CDK6 FHL2 PRKCB AURKB
H2BC10 DYRK1A RPS6KB1 RUVBL1 AIRE EZR TNS1 USP5 ANKRD40 ZEB2 SMARCC1 TJP1 BRAF USP13 LATS2 FOXG1 KDM1A ORC1 NOTCH1 IKBKB NFKB2 MAP3K14 TNK2 SFMBT1 MKNK2
CSNK1G2 ASCC2 STRBP YES1 RAD17 EIF3B FBXO25 RAPGEF3 ELAVL1 PRKAA2 PRKCH IFI16 MALT1 RCOR1 PSMC3 IRF3 HLA-C RAN SHC3 RUVBL2 HRAS SSB MAP3K7 AR RAB2A
KRIT1 UBXN7 SOX5 CDK3 TGIF1 PPP1R13L IGSF8 ARF6 PABPC4 H2AZ1 PSMC1 BAG1
